# LRP3

Organism: Homo sapiens
Source: miEAA, miRTarBase mature

microRNAs (32):
hsa-miR-10a-5p, hsa-miR-10b-5p, hsa-miR-122-5p, hsa-miR-1296-3p, hsa-miR-185-5p, hsa-miR-296-3p, hsa-miR-3175, hsa-miR-328-5p, hsa-miR-331-3p, hsa-miR-4306, hsa-miR-4447, hsa-miR-4472, hsa-miR-4481, hsa-miR-4644, hsa-miR-4723-5p, hsa-miR-4745-5p, hsa-miR-4786-5p, hsa-miR-504-3p, hsa-miR-5698, hsa-miR-6514-5p, hsa-miR-6731-5p, hsa-miR-6795-5p, hsa-miR-6870-5p, hsa-miR-6885-5p, hsa-miR-6887-5p,
hsa-miR-7109-5p, hsa-miR-7111-5p, hsa-miR-744-5p, hsa-miR-769-5p, hsa-miR-8085, hsa-miR-93-3p, hsa-miR-93-5p
